GO term: endocrine signaling
Species: Mus musculus
Database: Gene Ontology annotations
Description: The transfer of information from one cell to another, where an endocrine hormone is transported from the signal-producing cell to the receiving cell via the circulatory system (via blood, lymph or cerebrospinal fluid). The signaling cell and the receiving cell are often distant to each other.
Identifier: GO:0038002
Synonyms: endocrine signalling
Parent terms: is a cell-cell signaling; part of endocrine process
Aspect: biological process
Evidence codes: IMP mutant phenotype

Genes annotated directly (1):
- Adipoq (adiponectin, C1Q and collagen domain containing): involved in, IMP PMID:18431508
